# cellular response to nutrient (GO:0031670)

Organism: Homo sapiens
Source: miEAA, GO Annotations indirect mature

microRNAs (36):
hsa-miR-4793-3p, hsa-miR-6895-5p, hsa-miR-3617-5p, hsa-miR-138-5p, hsa-miR-4726-5p, hsa-let-7b-5p, hsa-miR-127-3p, hsa-miR-641, hsa-miR-6738-3p, hsa-miR-320a-3p, hsa-miR-374b-5p, hsa-miR-25-3p, hsa-miR-375-3p, hsa-miR-155-5p, hsa-miR-93-5p, hsa-miR-4658, hsa-miR-4640-5p, hsa-miR-98-5p, hsa-miR-15a-5p, hsa-miR-7855-5p, hsa-miR-214-3p, hsa-miR-30a-3p, hsa-miR-320c, hsa-miR-148b-3p, hsa-let-7c-5p,
hsa-miR-29a-3p, hsa-miR-3659, hsa-miR-4790-5p, hsa-miR-124-3p, hsa-miR-767-5p, hsa-miR-625-3p, hsa-miR-125a-3p, hsa-miR-6790-5p, hsa-miR-544a, hsa-miR-3130-3p, hsa-miR-4710
